microRNA set: leptin receptor binding (GO:1990460)
Species: Homo sapiens
Database: miEAA, GO Annotations indirect mature

microRNAs (128):
- hsa-miR-6867-5p
- hsa-miR-548f-3p
- hsa-miR-6514-5p
- hsa-miR-218-5p
- hsa-miR-10a-5p
- hsa-miR-6756-3p
- hsa-miR-208b-3p
- hsa-miR-574-5p
- hsa-miR-4653-3p
- hsa-miR-6821-3p
- hsa-miR-380-3p
- hsa-miR-3689a-3p
- hsa-miR-149-3p
- hsa-miR-30c-2-3p
- hsa-miR-219a-1-3p
- hsa-miR-24-3p
- hsa-miR-4534
- hsa-miR-8055
- hsa-miR-6785-5p
- hsa-miR-3689b-3p
- hsa-miR-125a-3p
- hsa-miR-7977
- hsa-miR-19a-5p
- hsa-miR-571
- hsa-miR-26b-5p
- hsa-miR-548at-3p
- hsa-miR-548as-3p
- hsa-miR-19b-1-5p
- hsa-miR-203a-3p
- hsa-miR-1273h-5p
- hsa-miR-7158-3p
- hsa-miR-548a-3p
- hsa-miR-3689c
- hsa-let-7a-5p
- hsa-miR-548aa
- hsa-miR-6780a-5p
- hsa-miR-764
- hsa-miR-3122
- hsa-miR-32-3p
- hsa-miR-513c-3p
- hsa-miR-4770
- hsa-miR-6507-5p
- hsa-miR-450a-1-3p
- hsa-miR-6885-3p
- hsa-miR-221-3p
- hsa-miR-19b-2-5p
- hsa-miR-4659b-5p
- hsa-miR-640
- hsa-miR-504-5p
- hsa-miR-6788-5p
- hsa-miR-10b-5p
- hsa-miR-6832-5p
- hsa-miR-548ap-3p
- hsa-miR-944
- hsa-miR-410-3p
- hsa-miR-887-5p
- hsa-miR-548az-3p
- hsa-miR-499a-5p
- hsa-miR-342-3p
- hsa-miR-744-3p
- hsa-miR-6832-3p
- hsa-miR-1228-3p
- hsa-miR-548v
- hsa-miR-1224-3p
- hsa-miR-30c-1-3p
- hsa-miR-186-3p
- hsa-miR-30c-5p
- hsa-miR-95-3p
- hsa-miR-580-3p
- hsa-miR-383-3p
- hsa-miR-208a-3p
- hsa-miR-28-5p
- hsa-miR-6086
- hsa-miR-197-3p
- hsa-miR-223-5p
- hsa-miR-125a-5p
- hsa-miR-3934-5p
- hsa-miR-4659a-5p
- hsa-miR-7856-5p
- hsa-miR-497-3p
- hsa-miR-6758-5p
- hsa-miR-548ay-3p
- hsa-miR-4732-5p
- hsa-miR-100-5p
- hsa-miR-8082
- hsa-miR-6513-5p
- hsa-miR-520g-3p
- hsa-miR-3163
- hsa-miR-143-3p
- hsa-miR-7162-3p
- hsa-miR-6799-5p
- hsa-miR-4708-5p
- hsa-miR-5582-3p
- hsa-miR-520h
- hsa-miR-222-3p
- hsa-miR-203b-3p
- hsa-miR-4728-5p
- hsa-miR-511-3p
- hsa-miR-3606-3p
- hsa-miR-378a-5p
- hsa-miR-3140-3p
- hsa-miR-513a-3p
- hsa-miR-377-5p
- hsa-miR-3127-3p
- hsa-miR-6883-5p
- hsa-miR-513b-3p
- hsa-miR-4680-5p
- hsa-miR-6779-5p
- hsa-miR-6778-3p
- hsa-miR-6856-5p
- hsa-miR-6790-3p
- hsa-miR-548t-3p
- hsa-miR-548ar-3p
- hsa-miR-4284
- hsa-miR-3658
- hsa-miR-150-5p
- hsa-miR-129-5p
- hsa-miR-548e-3p
- hsa-miR-30b-3p
- hsa-miR-345-3p
- hsa-miR-3913-5p
- hsa-miR-7106-5p
- hsa-miR-187-5p
- hsa-miR-3144-3p
- hsa-miR-28-3p
- hsa-miR-655-5p
- hsa-miR-6088
- hsa-miR-759
